GOBP_REGULATION_OF_MRNA_MODIFICATION
Mus musculus, MSigDB 2026.2.Mm, GO biological process

regulation of mRNA modification

Exact source: GO:0090365

Members (5):
- Adarb2 (adenosine deaminase, RNA-specific, B2)
- Syncrip (synaptotagmin binding, cytoplasmic RNA interacting protein)
- Apobec1 (apolipoprotein B mRNA editing enzyme, catalytic polypeptide 1)
- Hnrnpc (heterogeneous nuclear ribonucleoprotein C)
- Bag4 (BCL2-associated athanogene 4)
